Organism: Macaca mulatta
Source: Gene Ontology annotations
Aspect: molecular function
Evidence codes: IBA biological aspect of ancestor; IEA electronic annotation

Genes annotated directly (2):
- CTU2 (cytosolic thiouridylase subunit 2): enables, IBA
- TST: enables, IBA; IEA

Genes annotated directly: enables, IEA (4):
- LIAS (lipoic acid synthetase)
- MOCS3 (molybdenum cofactor synthesis 3)
- MPST
- TRMU (tRNA mitochondrial 2-thiouridylase)

Further genes annotated to more specific terms (4):
TSTD1 MOCOS NFS1 MOCS2

GO term: sulfurtransferase activity
Catalysis of the transfer of sulfur atoms from one compound (donor) to another (acceptor).
Identifier: GO:0016783
Synonyms: sulphurtransferase activity
Parent terms: is a transferase activity, transferring sulphur-containing groups
Child terms with annotated genes: thiosulfate-cyanide sulfurtransferase activity (3); molybdenum cofactor sulfurtransferase activity (1); 3-mercaptopyruvate sulfurtransferase activity (1); lipoate synthase activity (1); molybdopterin synthase activity (1); cysteine desulfurase activity (1); thiosulfate-thiol sulfurtransferase activity (1); molybdopterin-synthase sulfurtransferase activity (1); tRNA-5-taurinomethyluridine 2-sulfurtransferase activity (1)
